# ZNF215 (zinc finger protein 215)

Organism: Homo sapiens
Source: ChEA3 tissue library, breast
Content: genes co-expressed with the factor in samples of this tissue

Co-expressed genes (300):
TMEM105, LRIT2, CACNB1, LL0XNC01-37G1.2, RP11-1437A8.7, RP11-23E10.7, RP11-266E8.2, RP11-16P20.2, NOC2LP2, ARF1P1, VENTXP2, GU182343.1, RP11-728L1.1, GAPDHP53, CTB-164L20.1, OR4G11P, FAM166AP1, RP11-810F22.1, TUBB4BP5, KRTAP22-1, MC3R, CYMP, RP5-933K21.2, AL672296.1, REXO1L9P,
KRT8P46, RP11-383G10.1, MPTX1, DNAJB8, KRT19P3, FAM47C, TRIM51CP, IGHVIV-44-1, USP17L3, OR52Y1P, CH507-254M2.4, RPS27P5, RP11-292K15.2, RP11-589C21.1, KNCN, RP11-702L6.1, RP11-562I5.1, RP11-17M15.2, RP11-598O12.1, RP4-809F18.1, OR5BC1P, RP11-476I15.5, AC130709.1, COQ5, RP11-453N3.1,
SNX19P2, IQCF2, HOXB2, OPN1LW, RP11-882I15.1, RP11-583F24.6, LIN28AP1, RP11-312A15.1, RP1-278E11.3, AC006355.3, PGAM4P1, CHEK2P4, RPL23AP73, DPRXP7, RP11-15J23.1, CYP1D1P, RP11-169E6.3, DPPA5, RP11-349A22.2, PGAM1P12, RFC5P1, MTCO2P7, RP4-764D2.1, RP11-93B21.1, SLC25A6P6,
AC023347.2, NAIF1, WDR82P1, CDCA4P2, RP11-551G24.3, HM13, IL18RAP, ZNF734P, PRAMEF28P, RP11-509P12.1, OR5AN2P, OR4F14P, TRIM64C, RP11-506B6.5, CCM2, ASH2LP1, CTD-2356P16.6, ATP5MC1P7, RP11-342M3.2, MTATP6P27, SALL1P1, COLGALT2, FAM163B, RP11-467J12.3, CACNG3,
OR2U1P, RPL7AP25, RP11-959F10.4, RP5-884C9.3, OR1R1, MTCYBP17, SLC9A3P3, RP11-299H22.3, TRIM68, RPS19P6, ODF1, CABYRP1, RPS26P30, CTD-2535P7.2, EIF3KP2, CSNK1A1P1, LDHAL6B, RIPPLY1, TMCC2, CTD-2195M15.1, OR4F16, OR4F29, TSPAN32, RP5-1068B5.1, RPL17P3,
PTGER4P2, AC097374.2, RP11-68E19.1, NACAP5, AC080125.1, RPSAP11, DHX9P1, RP5-926E3.1, OR4K8P, TFDP3, RP11-119J18.1, PKMP5, DUTP7, RP11-321E2.11, RP11-177C12.4, FAM86C2P, RPL36AP29, XTBD1, RP11-322E11.1, OR4D8P, CIAPIN1P, OR7D4, OR8J2, OR13H1, RP3-412A9.15,
RP11-45J1.1, OCA2, LL22NC03-23C6.12, MTCO1P7, CNDP2, IGSF22, BEAN1, RP11-632K20.6, ALG1L8P, KRTAP6-3, OR11G2, IGHV7-56, RP11-392L5.2, RP11-696F10.1, RP4-800O15.3, AF013593.1, OR1D3P, LILRA3, IGKV1-37, RP11-463H24.1, AC073551.1, UBTFL5, CES5A, RP11-40F6.1, RP11-77I22.4,
FAM181B, PGAM1P1, RP4-738P11.4, ARHGAP44, RP11-77B22.1, CEP89, PRG2, RP1-161N10.1, CTC-394G3.2, ACR, RP11-294C11.10, MRPL15P1, KIF1C, RPL13P4, REXO1L12P, TOMM22P6, ILF2P2, RP11-261C10.8, FMO10P, KRT43P, RP11-579D7.8, OR9K2, PIEZO1P2, CABYR, OR2M4,
KRT8P9, SCN11A, RP11-39C10.1, MTATP6P9, KIF18BP1, RP11-466F5.9, ACTN4P2, RP11-402G3.6, CAP2P1, KB-1572G7.4, AC130464.1, MRGPRD, ZNF461, CTA-714B7.4, CH17-39B16.2, CDK2AP2P3, RP4-614C10.4, RP11-723O4.3, DEFB115, AC006499.1, SHPK, IQCF4P, IGKV1D-37, RP13-539F13.2, WTAPP1,
CTD-2557P19.4, RPL7P44, CTAGE7P, HTR7P1, RP11-274J2.1, AKIP1, MESTP3, OR4A46P, RP5-1189B24.1, VSTM2B, RP11-441M10.1, MRPS21P9, AC132008.1, OR52K1, RP11-364B6.2, PRR9, CIMAP1A, RPL5P25, USP17L20, RBPMSLP, DNAH2, KRT8P49, FABP5P14, GBP7, RPL17P1,
MTCYBP20, DDO, BCRP5, RP11-96L14.8, CLCP1, OR6K2, IQSEC3, IL9RP4, EGR4, RPSAP24, PRSS55, MTCO2P9, GSTA8P, PRDM8, AVPR2, ZNF114, BTBD19, RP11-159H10.1, RP11-113D19.9, XKR3, FAM86C1P, OR4K3, ZFP2, CYP2D8P, AC018696.1,
SMIM9, PTPN5, RHEBL1, DNM1P30, FAM170A, RP11-530I17.2, C19orf67, AC016907.2, OR4K2, RP11-331H2.3, OR2V2, RAET1K, NFASC, SLC13A5, CYP2W1, ADGB, CDK15, LHFPL3, CYCSP29, RP11-65E22.2, PMPCAP1, AC010677.5, MTCO1P56, AC073869.2, CTA-246H3.8
